# KDEL sequence binding (GO:0005046)

Organism: Homo sapiens
Source: miEAA, GO Annotations indirect mature

microRNAs (133):
hsa-let-7b-5p, hsa-miR-1-3p, hsa-miR-100-5p, hsa-miR-103a-3p, hsa-miR-106a-3p, hsa-miR-107, hsa-miR-1184, hsa-miR-1193, hsa-miR-1205, hsa-miR-122-5p, hsa-miR-1227-5p, hsa-miR-124-3p, hsa-miR-1245b-3p, hsa-miR-1267, hsa-miR-128-1-5p, hsa-miR-128-2-5p, hsa-miR-1297, hsa-miR-130a-3p, hsa-miR-130b-3p, hsa-miR-150-3p, hsa-miR-17-3p, hsa-miR-186-5p, hsa-miR-1915-3p, hsa-miR-1976, hsa-miR-19a-3p,
hsa-miR-200c-5p, hsa-miR-20b-3p, hsa-miR-2114-5p, hsa-miR-215-3p, hsa-miR-224-5p, hsa-miR-26a-1-3p, hsa-miR-26a-2-3p, hsa-miR-26a-5p, hsa-miR-26b-5p, hsa-miR-301a-3p, hsa-miR-301b-3p, hsa-miR-3130-3p, hsa-miR-3133, hsa-miR-3135b, hsa-miR-3140-5p, hsa-miR-3153, hsa-miR-3158-5p, hsa-miR-3163, hsa-miR-3182, hsa-miR-3190-5p, hsa-miR-320a-3p, hsa-miR-324-3p, hsa-miR-331-3p, hsa-miR-340-5p, hsa-miR-34c-3p,
hsa-miR-3622a-3p, hsa-miR-3652, hsa-miR-3664-5p, hsa-miR-3666, hsa-miR-367-5p, hsa-miR-3675-3p, hsa-miR-3926, hsa-miR-3944-5p, hsa-miR-423-3p, hsa-miR-4252, hsa-miR-4260, hsa-miR-4279, hsa-miR-4295, hsa-miR-4308, hsa-miR-432-3p, hsa-miR-4423-5p, hsa-miR-4427, hsa-miR-4430, hsa-miR-4433a-3p, hsa-miR-4434, hsa-miR-4465, hsa-miR-4501, hsa-miR-4516, hsa-miR-452-3p, hsa-miR-4531,
hsa-miR-454-3p, hsa-miR-4668-5p, hsa-miR-4722-3p, hsa-miR-4726-3p, hsa-miR-4744, hsa-miR-4778-5p, hsa-miR-4786-5p, hsa-miR-4797-5p, hsa-miR-4802-3p, hsa-miR-4999-3p, hsa-miR-500b-3p, hsa-miR-504-3p, hsa-miR-513b-3p, hsa-miR-5197-3p, hsa-miR-520f-5p, hsa-miR-544a, hsa-miR-548ad-3p, hsa-miR-548c-3p, hsa-miR-548s, hsa-miR-550a-3p, hsa-miR-5571-5p, hsa-miR-5579-5p, hsa-miR-5585-3p, hsa-miR-5588-3p, hsa-miR-5683,
hsa-miR-5703, hsa-miR-600, hsa-miR-615-3p, hsa-miR-6501-5p, hsa-miR-6504-3p, hsa-miR-6513-3p, hsa-miR-6515-3p, hsa-miR-660-3p, hsa-miR-6727-3p, hsa-miR-6733-5p, hsa-miR-6739-5p, hsa-miR-6747-3p, hsa-miR-6762-5p, hsa-miR-6764-5p, hsa-miR-6773-3p, hsa-miR-6791-3p, hsa-miR-6802-3p, hsa-miR-6807-5p, hsa-miR-6829-3p, hsa-miR-6840-3p, hsa-miR-6845-5p, hsa-miR-6872-3p, hsa-miR-6879-3p, hsa-miR-6884-3p, hsa-miR-744-3p,
hsa-miR-769-3p, hsa-miR-7977, hsa-miR-8062, hsa-miR-8069, hsa-miR-877-3p, hsa-miR-922, hsa-miR-92a-3p, hsa-miR-96-5p
